Relations of Homo sapiens TSSC4 in curated interaction databases, through Pathway Commons

TSSC4 interacts with AAR2 (IntAct/BioGRID) [PMID 26186194, 28514442, 28515276, 28561026, 33961781]; AP2M1 (IntAct/BioGRID) [PMID 26186194, 28514442]; APP (BioGRID) [PMID 21832049]; AQR (IntAct/BioGRID) [PMID 26186194, 28514442, 28561026, 33961781]; ARGLU1 (IntAct) [PMID 30698747]; ATG16L1 (BioGRID) [PMID 30196744]; ATL3 (IntAct/BioGRID) [PMID 26496610]; BCAS2 (BioGRID) [PMID 26186194, 33961781]; BRD4 (BioGRID) [PMID 35987950]; BUD31 (IntAct/BioGRID) [PMID 26186194, 28514442]; CCDC12 (IntAct/BioGRID) [PMID 26186194, 28514442, 33961781]; CD2BP2 (IntAct/BioGRID) [PMID 26186194, 28514442, 28561026, 33961781]; CDC40 (IntAct/BioGRID) [PMID 26186194, 28514442, 28561026, 33961781]; CDC5L (IntAct/BioGRID) [PMID 26186194, 28514442, 28561026, 33961781]; CDH5 (IntAct/BioGRID) [PMID 28514442, 33961781]; CEP76 (IntAct/BioGRID) [PMID 25416956]; CNOT3 (BioGRID) [PMID 33961781]; CRNKL1 (IntAct/BioGRID) [PMID 26186194, 28514442, 28561026, 33961781]; CWC15 (BioGRID) [PMID 33961781]; CWC22 (BioGRID) [PMID 28561026]; CWF19L1 (IntAct/BioGRID) [PMID 26186194, 28514442, 33961781]; CWF19L2 (IntAct/BioGRID) [PMID 26186194, 28514442, 33961781]; DDX23 (BioGRID) [PMID 28561026, 33961781]; DHX35 (IntAct/BioGRID) [PMID 26186194, 28514442, 28561026, 33961781]; DHX38 (BioGRID) [PMID 28561026].
TSSC4 interacts with DHX8 (BioGRID) [PMID 28561026]; EAPP (IntAct/BioGRID) [PMID 26186194, 28514442, 28561026, 33961781]; ECD (IntAct/BioGRID) [PMID 26186194, 28514442, 28561026, 33961781]; EFTUD2 (IntAct/BioGRID) [PMID 26186194, 28514442, 28515276, 28561026, 33961781]; EGLN3 (BioGRID) [PMID 26972000]; EIF5B (BioGRID) [PMID 26344197]; EMC2 (IntAct/BioGRID) [PMID 26496610]; ESS2 (BioGRID) [PMID 33961781]; FIRRM (IntAct/BioGRID) [PMID 26496610]; FTL (BioGRID) [PMID 33961781]; GMCL1 (IntAct/BioGRID) [PMID 25416956]; GOLGA2 (IntAct/BioGRID) [PMID 25416956]; GPATCH1 (IntAct/BioGRID) [PMID 26186194, 28514442, 28561026, 33961781]; GPBP1L1 (IntAct/BioGRID) [PMID 28514442, 33961781]; GPR156 (IntAct/BioGRID) [PMID 28514442, 33961781]; HSF1 (BioGRID) [PMID 28561026]; IDE (IntAct/BioGRID) [PMID 28514442, 33961781]; IK (IntAct/BioGRID) [PMID 26186194, 28514442, 33961781]; INSYN1 (BioGRID) [PMID 33961781]; ISY1 (IntAct/BioGRID) [PMID 26186194, 28514442, 28561026, 33961781]; KPNA1 (IntAct/BioGRID) [PMID 26496610]; KPNA3 (IntAct/BioGRID) [PMID 21516116, 25416956]; LMO1 (BioGRID) [PMID 33961781]; LSM2 (BioGRID) [PMID 29395067]; LZTS2 (IntAct/BioGRID) [PMID 26186194, 28514442, 33961781].
TSSC4 interacts with MAGEA9 (BioGRID) [PMID 33961781]; MAGEA9B (BioGRID) [PMID 33961781]; MFAP1 (BioGRID) [PMID 28561026]; MTA2 (BioGRID) [PMID 28561026]; MYC (BioGRID) [PMID 29467282]; NCDN (BioGRID) [PMID 28561026, 33961781]; PAXBP1 (IntAct/BioGRID) [PMID 26186194, 28514442]; PIPSL (BioGRID) [PMID 33961781]; PLRG1 (BioGRID) [PMID 28561026]; PPIE (IntAct/BioGRID) [PMID 28514442, 33961781]; PPP4R2 (IntAct/BioGRID) [PMID 26186194, 28514442]; PPP4R3A (IntAct/BioGRID) [PMID 26186194, 28514442]; PRKN (BioGRID) [PMID 35256949]; PRPF19 (BioGRID) [PMID 28561026]; PRPF38A (BioGRID) [PMID 28561026]; PRPF6 (IntAct/BioGRID) [PMID 26186194, 28514442, 28561026, 33961781]; PRPF8 (IntAct/BioGRID) [PMID 26186194, 28514442, 28515276, 28561026, 33961781, 34079125]; RAF1 (BioGRID) [PMID 36244648]; RBM22 (IntAct/BioGRID) [PMID 26186194, 28514442, 33961781]; REL (IntAct/BioGRID) [PMID 25416956]; RNF31 (IntAct/BioGRID) [PMID 25416956]; RSRC1 (IntAct/BioGRID) [PMID 26186194, 28514442]; RUVBL1 (BioGRID) [PMID 28561026]; RUVBL2 (BioGRID) [PMID 28561026]; SLC7A6OS (BioGRID) [PMID 28561026].
TSSC4 interacts with SLU7 (BioGRID) [PMID 28561026]; SNRNP200 (IntAct/BioGRID) [PMID 26186194, 28514442, 28561026, 33961781]; SNRNP40 (IntAct/BioGRID) [PMID 26186194, 28514442, 28561026, 33961781]; SNRPB (BioGRID) [PMID 28561026, 33961781]; SNRPD1 (BioGRID) [PMID 28561026]; SNRPD2 (IntAct/BioGRID) [PMID 26186194, 28514442, 28561026]; SNRPD3 (BioGRID) [PMID 28561026, 33961781]; SNRPE (IntAct/BioGRID) [PMID 28514442, 33961781]; SNRPF (IntAct/BioGRID) [PMID 28514442, 33961781]; SNRPG (BioGRID) [PMID 28514442, 33961781]; SNRPGP15 (IntAct) [PMID 28514442]; SNRPN (IntAct/BioGRID) [PMID 28514442, 33961781]; SNW1 (IntAct/BioGRID) [PMID 26186194, 28514442, 28561026, 33961781]; SPTAN1 (IntAct/BioGRID/HPRD) [PMID 16169070]; SYF2 (IntAct/BioGRID) [PMID 26186194, 28514442, 33961781]; TAB1 (IntAct/BioGRID) [PMID 21900206]; TCF4 (IntAct/BioGRID) [PMID 25416956]; TERF2IP (IntAct/BioGRID) [PMID 21044950]; TFIP11 (IntAct/BioGRID) [PMID 26186194, 28514442]; TPM1 (IntAct/BioGRID) [PMID 26186194, 28514442, 33961781]; TPM3 (BioGRID) [PMID 33961781]; TRAF1 (IntAct/BioGRID) [PMID 25416956]; TRAF2 (IntAct/BioGRID) [PMID 25416956]; TRIM52 (BioGRID) [PMID 33961781]; TTC27 (BioGRID) [PMID 33961781].
TSSC4 interacts with TULP2 (IntAct/BioGRID) [PMID 28514442]; TXNL4A (IntAct/BioGRID) [PMID 26186194, 28514442, 33961781]; UBA1 (IntAct/HPRD) [PMID 16169070]; WDR70 (BioGRID) [PMID 22939629]; WDR83 (IntAct/BioGRID) [PMID 26186194, 28514442, 33961781]; XAB2 (IntAct/BioGRID) [PMID 26186194, 28514442, 28561026, 33961781]; ZC3H18 (BioGRID) [PMID 29298432]; ZCCHC10 (BioGRID) [PMID 33961781]; ZNHIT2 (IntAct/BioGRID) [PMID 26186194, 28514442, 28561026, 33961781]; ZRANB1 (BioGRID) [PMID 35944360].